T cells, Skin
Homo sapiens, singleCellBase

Subtypes: T follicular helper cells (T fh); T helper 17 cells (T h17); T helper 1 cells (Th1); T helper 2 cells (Th2); T helper 22 cells (Th22); T helper 9 cells (th9); Regulatory T cells (Treg); CD4+ T Cells; CD8+ T Cells; Cytotoxic T cells; T-lymphocyte cells; Exhausted T cells; Alphabeta T cells; Inflammat
Papers: A Cancer Cell Program Promotes T Cell Exclusion and Resistance to Checkpoint Blockade | SFRP2/DPP4 and FMO1/LSP1 Define Major Fibroblast Populations in Human Skin | Estimation of immune cell content in tumour tissue using single-cell RNA-seq data | Single-Cell Lymphocyte Heterogeneity in Advanced Cutaneous T-cell Lymphoma Skin Tumors | Transcriptional Programming of Normal and Inflamed Human Epidermis at Single-Cell Resolution
Tissue: Skin

Markers, PMID 30388455 (14):
- CD4 (CD4 molecule)
- CD3D (CD3 delta subunit of T-cell receptor complex)
- PDCD1 (programmed cell death 1)
- CD3G (CD3 gamma subunit of T-cell receptor complex)
- CD40LG (CD40 ligand)
- SLAMF1 (signaling lymphocytic activation molecule family member 1)
- CD84 (CD84 molecule)
- CXCR5 (C-X-C motif chemokine receptor 5)
- TNFSF4 (TNF superfamily member 4)
- CD3E (CD3 epsilon subunit of T-cell receptor complex)
- BCL6 (BCL6 transcription repressor)
- STAT3 (signal transducer and activator of transcription 3)
- ICOS (inducible T cell costimulator)
- IL6R (interleukin 6 receptor)

Markers, PMID 30388455 (15):
IL17A, IL21, CD3E, CD3D, CD38, STAT3, CCR4, CD4, KLRB1, IL17F, CCR6, IL22, IL1R1, CD3G, LINC-ROR

Markers, PMID 30388455 (13):
CCR1, CCR5, CD4, CSF2, CXCR3, DPP4, HAVCR2, IFNA1, IFNGR1, IL2, KLRD1, TNF, TNFSF11

Markers, PMID 30388455 (17):
- CCR3 (C-C motif chemokine receptor 3)
- CCR4 (C-C motif chemokine receptor 4)
- CCR7 (C-C motif chemokine receptor 7)
- CCR8 (C-C motif chemokine receptor 8)
- CD4 (CD4 molecule)
- CSF2 (colony stimulating factor 2)
- CXCR4 (C-X-C motif chemokine receptor 4)
- GATA3 (GATA binding protein 3)
- HAVCR1 (hepatitis A virus cellular receptor 1)
- ICOS (inducible T cell costimulator)
- IL10 (interleukin 10)
- IL13 (interleukin 13)
- IL1R1 (interleukin 1 receptor type 1)
- IL4 (interleukin 4)
- IL5 (interleukin 5)
- IL6 (interleukin 6)
- PTGDR2 (prostaglandin D2 receptor 2)

Markers, PMID 30388455 (8):
CD4, CCR4, CD3D, AHR, CCR6, CD3E, CCR10, CD3G

Markers, PMID 30388455 (7):
CD3D CD4 CD3E IRF4 STAT6 CD3G GATA3

Markers, PMID 29080679 (1):
CD3D

Markers, PMID 29230012 (4):
CD4 CTLA4 IL2RA FOXP3

Markers, PMID 29230012 (5):
- CD3E (CD3 epsilon subunit of T-cell receptor complex)
- CD3G (CD3 gamma subunit of T-cell receptor complex)
- CD3D (CD3 delta subunit of T-cell receptor complex)
- CD27 (CD27 molecule)
- CD28 (CD28 molecule)

Markers, PMID 29230012 (6):
CD3E CD3D ITGB1 CD4 CD27 CD3G

Markers, PMID 29230012 (6):
CD27, CD3D, CD3E, CD3G, CD8B, TNFRSF8

Markers, PMID 30388455 (8):
CCL3 CCL4 CST7 GZMA GZMB IFNG NKG7 PRF1

Markers, PMID 31010835 (1):
- CD3D (CD3 delta subunit of T-cell receptor complex)

Markers, PMID 30388455 (5):
TIGIT, LAG3, CTLA4, PDCD1, HAVCR2

Markers, PMID 30355494 (3):
CD3, TRAC, TRBC

Markers, PMID 32035984 (1):
- CSF2 (colony stimulating factor 2)

Markers, PMID 30388455 (4):
CCR7 SELL TCF7 LEF1

Markers, PMID 30388455 (16):
- CCR4 (C-C motif chemokine receptor 4)
- CD4 (CD4 molecule)
- CNGB1 (cyclic nucleotide gated channel subunit beta 1)
- CTLA4 (cytotoxic T-lymphocyte associated protein 4)
- ENTPD1 (ectonucleoside triphosphate diphosphohydrolase 1)
- FOXP3 (forkhead box P3)
- IKZF2 (IKAROS family zinc finger 2)
- IL2RA (interleukin 2 receptor subunit alpha)
- ISG20 (interferon stimulated exonuclease gene 20)
- ITGAE (integrin subunit alpha E)
- LAG3 (lymphocyte activating 3)
- LRRC32 (leucine rich repeat containing 32)
- NT5E (5'-nucleotidase ecto)
- SELL (selectin L)
- TNFRSF18 (TNF receptor superfamily member 18)
- TNFRSF4 (TNF receptor superfamily member 4)

Markers, PMID 30388455 (2):
- IL2RA (interleukin 2 receptor subunit alpha)
- FOXP3 (forkhead box P3)

Markers, PMID 30737409 (1):
CD4

Markers, PMID 30737409 (1):
CD8A

Markers, PMID 30737409 (3):
NCR1, KLRK1, KLRF1

Markers, PMID 31836271 (1):
CD3D

Markers, PMID 31930613 (1):
- PTPRC (protein tyrosine phosphatase receptor type C)

Markers, PMID 31959990 (2):
DCN, KRT1

Markers, PMID 31959990 (4):
TPM2, KRT1, DCN, RGS5

Markers, PMID 31959990 (3):
COL17A1 DCN KRT1

Markers, PMID 31959990 (2):
- KRT1 (keratin 1)
- PECAM1 (platelet and endothelial cell adhesion molecule 1)

Markers, PMID 31959990 (2):
PTPRC, CD3E

Markers, PMID 31959990 (3):
- DCN (decorin)
- KRT1 (keratin 1)
- TPM2 (tropomyosin 2)

Markers, PMID 31959990 (3):
- FCER1G (Fc epsilon receptor Ig)
- PTPRC (protein tyrosine phosphatase receptor type C)
- KRT1 (keratin 1)

Markers, PMID 31959990 (4):
TPM2, PMEL, DCN, KRT1

Markers, PMID 31959990 (4):
- KRT1 (keratin 1)
- DCN (decorin)
- TPM2 (tropomyosin 2)
- COL17A1 (collagen type XVII alpha 1 chain)

Markers, PMID 31959990 (2):
DCN KRT1

Markers, PMID 31959990 (4):
- DCN (decorin)
- KRT1 (keratin 1)
- RGS5 (regulator of G protein signaling 5)
- TPM2 (tropomyosin 2)

Markers, PMID 31959990 (3):
- COL17A1 (collagen type XVII alpha 1 chain)
- DCN (decorin)
- KRT1 (keratin 1)

Markers, PMID 31959990 (2):
- KRT1 (keratin 1)
- PECAM1 (platelet and endothelial cell adhesion molecule 1)

Markers, PMID 31959990 (2):
- CD3E (CD3 epsilon subunit of T-cell receptor complex)
- PTPRC (protein tyrosine phosphatase receptor type C)

Markers, PMID 31959990 (3):
KRT1, TPM2, DCN

Markers, PMID 31959990 (3):
FCER1G PTPRC KRT1

Markers, PMID 31959990 (4):
- DCN (decorin)
- KRT1 (keratin 1)
- PMEL (premelanosome protein)
- TPM2 (tropomyosin 2)

Markers, PMID 31959990 (4):
COL17A1 DCN KRT1 TPM2

Markers, PMID 32296058 (3):
GZMA, CD8A, PRF1

Markers, PMID 32296058 (4):
- TNFRSF18 (TNF receptor superfamily member 18)
- CTLA4 (cytotoxic T-lymphocyte associated protein 4)
- ICOS (inducible T cell costimulator)
- FOXP3 (forkhead box P3)

Markers, PMID 32327715 (4):
- C3DE
- CD3D (CD3 delta subunit of T-cell receptor complex)
- CD3G (CD3 gamma subunit of T-cell receptor complex)
- LCK (LCK proto-oncogene, Src family tyrosine kinase)
